Gene list: nuclear androgen receptor binding
Species: Homo sapiens
Database: Harmonizome dataset GO Molecular Function Annotations 2025
Link: http://amigo.geneontology.org/amigo/term/GO:0050681
Set type: molecular function
Association: gene-molecular function associations from curated gene annotations
Measurement: association by literature curation

Genes (26):
- KDM3A (lysine demethylase 3A)
- NSD1 (nuclear receptor binding SET domain protein 1)
- ARID5A (AT-rich interaction domain 5A)
- TMF1 (TATA element modulatory factor 1)
- FOXP1 (forkhead box P1)
- TRIM68 (tripartite motif containing 68)
- SNW1 (SNW domain containing 1)
- PARK7 (Parkinsonism associated deglycase)
- EP300 (EP300 lysine acetyltransferase)
- PRKCB (protein kinase C beta)
- WIPI1 (WD repeat domain, phosphoinositide interacting 1)
- TCF21 (transcription factor 21)
- RNF14 (ring finger protein 14)
- KDM4C (lysine demethylase 4C)
- KDM5D (lysine demethylase 5D)
- PRMT2 (protein arginine methyltransferase 2)
- CALR (calreticulin)
- RNF6 (ring finger protein 6)
- TGFB1I1 (transforming growth factor beta 1 induced transcript 1)
- DDX5 (DEAD-box helicase 5)
- KDM1A (lysine demethylase 1A)
- DAXX (death domain associated protein)
- SMARCA4 (SWI/SNF related BAF chromatin remodeling complex subunit ATPase 4)
- FOXH1 (forkhead box H1)
- ZBTB7A (zinc finger and BTB domain containing 7A)
- PKN1 (protein kinase N1)
